long QT syndrome 13
Drosophila melanogaster, Alliance of Genome Resources disease annotations

A long QT syndrome that has material basis in dominant inheritance of mutation in the KCNJ5 gene on chromosome 11q24.3.

Identifier: DOID:0110654
Synonyms: LQT13
Parent terms: is a autosomal dominant disease; is a long QT syndrome
Evidence codes: IEA electronic annotation

Associated genes (1):
- Irk1 (Inwardly rectifying potassium channel 1): implicated via orthology, IEA based on KCNJ5 (Hsa)
